Organism: Macaca mulatta
Source: Gene Ontology annotations
Aspect: biological process
Evidence codes: IBA biological aspect of ancestor; IEA electronic annotation

Genes annotated directly (1):
- SHPK (sedoheptulokinase): involved in, IBA; IEA

Genes annotated directly: involved in, IEA (6):
SLC7A2, LOC717517, MYO18A, MFHAS1, PJA2, CD200

Further genes annotated to more specific terms (29):
BPI CALHM2 CST7 FAM76B GRN HAVCR2 IL13 IL33 IL33R IL4R KARS1 LBP LDLR LRFN5 NR1D1 NR1H3 PLA2G4A SPHK1 STAP1 SYT11 TAFA3 THBS1 TLR4 TLR6 TNIP2
TREM2 TTBK1 VSIG4 WNT5A

GO term: regulation of macrophage activation
Any process that modulates the frequency or rate of macrophage activation.
Identifier: GO:0043030
Synonyms: regulation of macrophage polarization
Parent terms: is a regulation of leukocyte activation
Regulates: regulates macrophage activation
Child terms with annotated genes: negative regulation of macrophage activation (12); positive regulation of macrophage activation (18); regulation of microglial cell activation (11)
